Gene list: exocytosis
Species: Homo sapiens
Database: Harmonizome dataset GeneRIF Biological Term Annotations
Description: A process of secretion by a cell that results in the release of intracellular molecules (e.g. hormones, matrix proteins) contained within a membrane-bounded vesicle by fusion of the vesicle with the plasma membrane of a cell. This is the process in which most molecules are secreted from eukaryotic cells. (Gene Ontology, GO_0006887)
Set type: biological term
Association: gene-biological term associations from literature-supported statements describing functions of genes
Measurement: association by literature curation

Genes (183):
TERF2IP, PRKCD, PIN1, RAC2, SNAPIN, ARF1, HSP90AA1, ANXA3, RAP1A, CHRNA7, HGS, EBAG9, IL15, P2RY11, STX4, CASP8, NSF, WARS1, ACP3, STX1A, NOS3, ITGA2B, NHERF2, S100A11, CACNA1H,
SYT4, FIS1, TFEB, KDR, SLC2A4, VAMP7, AQP12A, RHOQ, SCAMP2, VAMP2, STXBP1, SLC17A9, SYT1, SNAP25, DNAJC5, RAP1GDS1, STX7, SNCA, ANXA2, RGS7, GP1BB, RALB, STXBP5, SYT6, IDS,
OTOF, ANGPT2, HSPB1, YWHAB, REM2, AP1B1, CTLA4, HTR2C, VWF, MFN1, CTSB, RAP2A, PRKCA, DGKE, MMP2, UNC13A, MTOR, MIR7-1, ZP1, PPP3CA, CACNA1E, RAB3D, ORAI1, HTT, CIT,
RALGDS, CHRNA6, LTB4R, FPR2, PLA2G2D, SNAR-E, NEUROG3, TRIB3, SSTR2, RAB3A, MARCKS, ATF4, RAB27A, MMP9, KCNB1, CDK5, GIP, PLD1, PF4, IL15RA, RAB11A, GABBR1, SYTL1, ZP4, LILRB2,
TFE3, RPH3A, NEUROD1, WWC1, VPS13A, RAB6A, SFRP4, STX11, ATG16L1, NEU1, SST, PRKCB, ZP3, ITSN1, KIR2DL2, TXN, KLK3, S100A10, RCAN1, HYAL3, AQP2, STAT3, RAB4A, FCGRT, PRKCI,
RAPGEF3, PIK3CA, INS, RAB11B, YKT6, CPLX2, OXT, ZP2, ITGAM, SYT12, UNC13B, FHOD1, AKT1, CHGA, UNC13D, CHGB, HMGB1, APBA1, PLAT, VAMP1, CPLX1, ATP7B, PIK3CB, CYBB, XPO1,
TLR2, NUCB2, SCAMP5, SOD1, STX3, ARF6, REST, RPS6KA3, CAPN10, CLCN4, CHRNB4, DAB2, SNAP23, KCND3, SYTL4, RAB3GAP2, RIMS2, STXBP2, RIMS1, ITGB2, MCOLN1, RALA, ANXA11, IGHE, IL2,
MYH9, STXBP3, VEGFA, RAB3B, GMIP, VAMP8, PLSCR1, EXOC2
